Organism: Macaca mulatta
Source: Gene Ontology annotations
Aspect: cellular component
Evidence codes: IBA biological aspect of ancestor; IEA electronic annotation

Genes annotated directly (3):
- AMIGO1 (adhesion molecule with Ig like domain 1): is active in, IBA | located in, IEA
- KCNB1 (potassium voltage-gated channel subfamily B member 1): is active in, IBA | located in, IEA
- KCNC1 (potassium voltage-gated channel subfamily C member 1): is active in, IBA | located in, IEA

Genes annotated directly: located in, IEA (6):
CD22, DAB2IP, KCNE3, KCNA2, SLC4A8, FLRT1

Genes annotated directly: is active in, IBA (5):
- CADM2 (cell adhesion molecule 2)
- KCNC2 (potassium voltage-gated channel subfamily C member 2)
- KCNC3 (potassium voltage-gated channel subfamily C member 3)
- KCNC4 (potassium voltage-gated channel subfamily C member 4)
- SLC6A2 (solute carrier family 6 member 2)

GO term: neuronal cell body membrane
The plasma membrane of a neuron cell body - excludes the plasma membrane of cell projections such as axons and dendrites.
Identifier: GO:0032809
Synonyms: neuron cell body membrane; neuronal cell soma membrane
Parent terms: is a cell body membrane; part of neuronal cell body
